Relations of Homo sapiens MIR15A in curated interaction databases, through Pathway Commons

MIR15A interacts with AGO2 (BioGRID) [PMID 29955039]; AIMP1 (BioGRID) [PMID 28431233]; AIMP2 (BioGRID) [PMID 28431233]; ATF1 (BioGRID) [PMID 28431233]; C1QBP (BioGRID) [PMID 28431233]; CPSF1 (BioGRID) [PMID 28431233]; DARS1 (BioGRID) [PMID 28431233]; DDX1 (BioGRID) [PMID 28431233]; DDX21 (BioGRID) [PMID 28431233]; DDX3X (BioGRID) [PMID 28431233]; DDX49 (BioGRID) [PMID 28431233]; DHX36 (BioGRID) [PMID 28431233]; DHX37 (BioGRID) [PMID 28431233]; EIF2AK2 (BioGRID) [PMID 28431233]; EPRS1 (BioGRID) [PMID 28431233]; ERAL1 (BioGRID) [PMID 28431233]; FAM98A (BioGRID) [PMID 28431233]; FUS (BioGRID) [PMID 28431233]; HNRNPA0 (BioGRID) [PMID 28431233]; HNRNPA1 (BioGRID) [PMID 28431233]; HNRNPA2B1 (BioGRID) [PMID 28431233]; HNRNPA3 (BioGRID) [PMID 28431233]; HNRNPF (BioGRID) [PMID 28431233]; HNRNPH1 (BioGRID) [PMID 28431233]; HNRNPH2 (BioGRID) [PMID 28431233].
MIR15A interacts with HNRNPH3 (BioGRID) [PMID 28431233]; HNRNPK (BioGRID) [PMID 28431233]; HNRNPL (BioGRID) [PMID 28431233]; HNRNPM (BioGRID) [PMID 28431233]; HNRNPR (BioGRID) [PMID 28431233]; IARS1 (BioGRID) [PMID 28431233]; IGF2BP1 (BioGRID) [PMID 28431233]; IGF2BP2 (BioGRID) [PMID 28431233]; IGF2BP3 (BioGRID) [PMID 28431233]; KARS1 (BioGRID) [PMID 28431233]; LARP7 (BioGRID) [PMID 28431233]; LARS1 (BioGRID) [PMID 28431233]; LIN28A (BioGRID) [PMID 28431233]; LIN28B (BioGRID) [PMID 28431233]; LRPPRC (BioGRID) [PMID 28431233]; MARS1 (BioGRID) [PMID 28431233]; MATR3 (BioGRID) [PMID 28431233]; MSI2 (BioGRID) [PMID 28431233]; MYEF2 (BioGRID) [PMID 28431233]; NOL6 (BioGRID) [PMID 28431233]; NONO (BioGRID) [PMID 28431233]; NUDT21 (BioGRID) [PMID 28431233]; PDCD11 (BioGRID) [PMID 28431233]; PGAM5 (BioGRID) [PMID 28431233]; PLOD1 (BioGRID) [PMID 28431233].
MIR15A interacts with PRMT1 (BioGRID) [PMID 28431233]; PTBP1 (BioGRID) [PMID 28431233]; PUF60 (BioGRID) [PMID 28431233]; QARS1 (BioGRID) [PMID 28431233]; RARS1 (BioGRID) [PMID 28431233]; RBM14 (BioGRID) [PMID 28431233]; RBM14-RBM4 (BioGRID) [PMID 28431233]; RTCA (BioGRID) [PMID 28431233]; RTCB (BioGRID) [PMID 28431233]; SF3A1 (BioGRID) [PMID 28431233]; SF3B1 (BioGRID) [PMID 28431233]; SF3B2 (BioGRID) [PMID 28431233]; SF3B3 (BioGRID) [PMID 28431233]; SFPQ (BioGRID) [PMID 28431233]; SPOUT1 (BioGRID) [PMID 28431233]; SYNCRIP (BioGRID) [PMID 28431233]; TAF15 (BioGRID) [PMID 28431233]; TRA2A (BioGRID) [PMID 28431233]; TRA2B (BioGRID) [PMID 28431233]; TRIM71 (BioGRID) [PMID 28431233]; TRMT10C (BioGRID) [PMID 28431233]; UPF1 (BioGRID) [PMID 28431233]; UTP20 (BioGRID) [PMID 28431233]; YBX1 (BioGRID) [PMID 28431233]; YBX3 (BioGRID) [PMID 28431233].
MIR15A interacts with ZNF346 (BioGRID) [PMID 28431233].